Gene set: abnormal circulating estradiol level
Species: Mus musculus (genes given as human orthologs)
Database: Harmonizome dataset MPO Gene-Phenotype Associations
Description: aberration in the blood concentration of this most potent estrogen (Mammalian Phenotype Ontology, MP_0005183)
Link: http://www.informatics.jax.org/searches/Phat.cgi?id=MP:0005183
Set type: phenotype
Association: gene-phenotype associations from phenotyping studies of knockout mice
Measurement: association by various assays depending on phenotype

Genes (32):
ABCA1, BGLAP, CLOCK, CNR1, CYP19A1, DDR2, ESR1, FSHR, GHR, GNRH1, GNRHR, GPRC6A, INHA, INHBA, IRS2, KISS1, KISS1R, LHB, LHCGR, LHX9, NCOA1, NCOA3, NOS2, NOS3, NR1H3,
PRL, PRLR, SAFB, SGPL1, SULT1E1, TIMP1, TIPARP
